# neuropeptide binding

Organism: Xenopus tropicalis
Source: Gene Ontology annotations
Aspect: molecular function
Evidence codes: IBA biological aspect of ancestor

Interacting selectively and non-covalently and stoichiometrically with neuropeptides, peptides with direct synaptic effects (peptide neurotransmitters) or indirect modulatory effects on the nervous system (peptide neuromodulators).

Genes annotated directly: enables, IBA (15):
- LOC100498032 (somatostatin receptor type 2)
- LOC101734133 (melanin-concentrating hormone receptor 1-like)
- mchr1 (melanin concentrating hormone receptor 1)
- mchr1.2 (melanin-concentrating hormone receptor 1, gene 2)
- mchr2 (melanin concentrating hormone receptor 2)
- npbwr1 (neuropeptides B/W receptor 1)
- oprd1 (opioid receptor delta 1)
- oprk1 (opioid receptor kappa 1)
- oprl1 (opiate receptor-like 1)
- oprm1 (opioid receptor, mu 1)
- sstr1 (somatostatin receptor 1)
- sstr2 (somatostatin receptor 2)
- sstr3 (somatostatin receptor 3)
- sstr4 (somatostatin receptor 4)
- sstr5 (somatostatin receptor 5)

Identifier: GO:0042923
Parent terms: is a peptide binding
